Stellate cell, Pancreas
Homo sapiens, CellMarker 2.0

Cell Ontology: CL:0002410
Papers: Efficient and precise single-cell reference atlas mapping with Symphony. Nature communications 2021 (PMID 34620862)
Tissue: Pancreas
Condition: normal

Marker genes (1):
- COL1A2 (collagen type I alpha 2 chain): experiment (PMID 34620862)
